Organism: Schizosaccharomyces pombe
Source: PomBase single-locus phenotype annotations

Genes whose perturbation gives this phenotype (1):
- moe1 (translation initiation factor eIF3d): moe1delta (deletion, western blot used in manual assertion) PMID:19672306

Phenotype: decreased protein phosphorylation during cellular response to caffeine
A cellular process phenotype observed in the vegetative growth phase of the life cycle in which the phosphorylation of one or more specific proteins, or of specific protein sites, occurs to a lower extent than normal during a cellular response to caffeine.
Identifier: FYPO:0003006
Synonyms: decreased protein phosphorylation during cellular response to caffeine during vegetative growth; reduced protein phosphorylation during cellular response to caffeine
Parent terms: is a decreased protein phosphorylation during vegetative growth
